# chemical compound accumulation: absent (dehydro-D-arabinono-1,4-lactone)

Organism: Saccharomyces cerevisiae S288C
Source: Saccharomyces Genome Database phenotype annotations

Genes whose perturbation gives this phenotype (1):
- ALO1 (D-arabinono-1,4-lactone oxidase): null, homozygous diploid PMID:10094636

Parent terms: is a chemical compound accumulation: absent
